Gene set: PMC7561492-mmc2.xlsx-P53 UT ENDO 72 Vs P53 MMS ENDO-gene Id TP53
Species: Homo sapiens
Database: Enrichr library Rummagene transcription factors
Study: PMC7561492
Set type: gene sets mined from supplementary tables of open-access papers
Resource: https://rummagene.com/

Genes (29):
VWA8, ASPG, RFPL4A, KCNN1, LEFTY2, SCN8A, RFPL3, ASB5, ESRP2, SLC8A2, LOXL4, PURB, GRIK3, TMEM175, CPNE7, RYR3, SMARCA2, ATF5, ZC3H8, ZNF180, RFPL2, DKK1, GABBR2, RFPL1, NDRG2,
RHAG, CIART, CA8, RFPL4AL1
